Compound: CEPHAPIRIN SODIUM
Species: Homo sapiens
Database: DSigDB
Evidence: approved drug, ChEMBL activity

Targets (13):
- APEX1 (apurinic/apyrimidinic endodeoxyribonuclease 1): Potency 8912.5 nM; Potency 7943.3 nM
- BAZ2B (bromodomain adjacent to zinc finger domain 2B): Potency 44668.4 nM
- EHMT2 (euchromatic histone lysine methyltransferase 2): Potency 15848.9 nM
- GLS (glutaminase): Potency 17782.8 nM
- KDM4A (lysine demethylase 4A): Potency 17782.8 nM
- L3MBTL1 (L3MBTL histone methyl-lysine binding protein 1): Potency 2993.5 nM; Potency 15848.9 nM
- MPHOSPH8 (M-phase phosphoprotein 8): Potency 31622.8 nM
- POLB (DNA polymerase beta): Potency 14125.4 nM
- POLH (DNA polymerase eta): Potency 4466.8 nM; Potency 2818.4 nM
- POLI (DNA polymerase iota): Potency 11220.2 nM; Potency 31622.8 nM
- POLK (DNA polymerase kappa): Potency 50118.7 nM
- TDP1 (tyrosyl-DNA phosphodiesterase 1): Potency 1995.3 nM; Potency 2511.9 nM; Potency 7943.3 nM
- WRN (WRN RecQ like helicase): Potency 50118.7 nM
